Undetectable electroretinogram
Homo sapiens, DisGeNET, all sources

UMLS: C1855685
Class: Finding

Score 0.1 to 0.3 (21):
TPP1, CLN3, CRX, HSD17B4, MYO7A, NRL, PDE6D, PPT1, TULP1, PROM1, LRAT, NR2E3, USH1C, CRB1, FLVCR1, POMGNT1, KIZ, RPGRIP1, LCA5, EYS, PRCD
